Organism: Homo sapiens
Source: Harmonizome dataset NURSA Protein-Protein Interactions
Set type: interacting protein
Association: protein-protein associations by co-occurrence of proteins in complexes recovered using IP-MS
Measurement: protein complex by immuno-precipitation followed by mass spectrometry

Genes (7):
RAD51 USH2A TRIM39 TFG HK1 CPD GIT1

Gene set: JAKMIP2
janus kinase and microtubule interacting protein 2. The protein encoded by this gene is reported to be a component of the Golgi matrix. It may act as a golgin protein by negatively regulating transit of secretory cargo and by acting as a structural scaffold of the Golgi. Alternative splicing results in multiple transcript variants. [provided by RefSeq, Aug 2012] (NCBI Entrez Gene Database, 9832)
Link: http://www.ncbi.nlm.nih.gov/gene/9832
